Factor: Irf5 (interferon regulatory factor 5)
Organism: Mus musculus
Source: ChIP-Atlas target genes
Method: ChIP-seq peaks within 1 kb of the transcription start site, averaged over public experiments; at most 1,000 genes are listed

Genes ranked by mean peak score (999):
Cdca7, Prepl, Camkmt, Taf6, Cnpy4, Rnf187, Ostc, Wasf1, Cdc40, Phf5a, Aco2, Riok2, Rpl32, Itpkc, Ifnlr1, Nucb1, Arid5b, Phf11b, Cnpy3, Card6, Tnf, Cep55, Tmem229b, Mab21l3, Skil,
Gbp7, Furin, Phf11a, Klrb1b, Gpr68, Zfp868, Dtnb, Yju2, Clec4a1, Haao, Kmo, Matcap1, Pgghg, Ifi204, Or10aa1, Oasl1, Pld4, Cd53, D16Ertd472e, Pde1b, Wapl, Mbtd1, Dhrs9, Snx13, Bcl2a1c,
Fam219a, Dnai1, Ccl22, Wdfy4, Itgax, Ascc3, Ifi211, Nlrp1b, Rfx5, Slfn5, Cd40, Tlcd1, Nek8, Denr, P2rx4, Armc8, Tnfsf13b, Tlr4, C1qb, Abtb3, Hap1, Cxcl9, BC035044, Elmod2, Tiparp,
Stx11, Rhoh, Ifih1, Nr3c1, Isy1, Phf11d, Zfp84, Ccdc12, Arhgap30, Gpr31b, Dennd4a, Bcl2a1d, Gadd45b, Unc93b1, Arid5a, Tlr9, Hivep1, Plpp1, Asmt, Plekha2, Nup133, Aoah, Wdr36, Mon1b, Dek,
Stx6, Pgap6, Ccl4, Gm7592, Ocln, Syce1l, Bcl2a1b, Dennd5a, Mtmr14, Cd300lf, Ifi205, Clec4a2, Dennd4b, Adh5, Grk3, Sppl2a, Enthd1, Trim12a, Aebp2, Il27, Ubald2, Cdk11b, Rab43, Cfap92, Cst3,
Daxx, Zfp91, Lpxn, C1qc, Slc4a4, Slc15a3, Fubp1, Dnajb4, Bank1, Ccdc50, Sucnr1, Gns, Cxcl10, Lsm6, Or10aa3, Nr2c2ap, Trim35, Lgi4, Clec12a, Zmynd15, Glt28d2, Rheb, Cetn4, Bbs12, Nfkbie,
Ell3, Fcho2, Atf6, Ublcp1, Bcl2a1a, H4c1, H3c1, Popdc2, Rab7b, Gpr19, Batf2, Spag9, Ido1, P2ry10, Prkrip1, Cdc42bpb, Ebi3, Epb41l5, Mtbp, Mrpl13, Tapbp, Sipa1l1, Atp2a2, Nfkb1, Cfap126,
Igsf9, Or5v1, Mef2c, Klk1b11, Apba1, Synpo, Rin3, Ttc7, Picalm, Slc38a1, Zeb2, Etv6, Sesn2, Trim7, Tmem266, Tes, Or7e176, Zfp456, Ifi209, Polr2g, Agmo, Sh2b3, Rfwd3, Dedd, Ndrg1,
Slc14a1, Cltc, Rgs14, BC147527, Esyt3, Tmcc3, Cln3, Apobr, Slc2a6, Il15, Ctrc, Itpripl1, Birc3, Wdr11, Chst15, Pold4, Pkdcc, Srek1, Pomp, Erlin2, Ap1s3, Marchf1, Actr3, Slc25a39, Map3k8,
BC029722, Ifngr1, Siglecf, Ccdc134, Gbp3, Gfi1b, Ptk2, Irf2, Ifit1bl1, Rab32, Slc39a1, N4bp2l1, Gm20939, Fyb1, Slc35h1, Gosr2, Gbp9, Tlr3, Slc25a32, Oasl2, Dcaf13, Ptpn22, Uap1, Pla2g4a, Ube2j2,
Gm38510, Gckr, M6pr, Tssk6, Ndufa13, Naaa, Hspa12a, Eno4, Wdfy3, Sh3bp4, Timmdc1, Mad2l2, Xrcc5, Hjurp, A730008H23Rik, Hsh2d, Stk11, Atxn7l1, Il18, Bco2, Abca3, Abca17, Trmt112, Prdx5, Ppp1r11,
Gm5431, Zbp1, Sh2d1b1, Slc6a12, Hint3, Stpg1, Nsd3, Nipal3, Stat1, Sbf2, Rab6a, Nckap1l, Ppp1r15a, Plekha4, Ifi207, Tmem150b, Wfdc21, Myo18a, Dagla, Resf1, Ehd1, Vrk1, Prr14l, Hmgcs1, Pafah2,
Ppm1m, Casp2, Tut7, Pigv, Fblim1, Lipg, Oas3, P2ry14, Tagap, Pold3, Tsn, Ciita, Rchy1, Ksr1, Mark2, Maff, Bmf, Iqgap3, Apobec1, Dynlt1a, Mndal, Mrpl48, Vars1, D17H6S56E-5, Plscr1,
Yae1d1, Pilrb1, Tmem106a, Cast, Gcnt2, Fbxo7, Lpar5, Kctd1, Itgb1bp1, Cpsf3, Rps3a1, Cep43, Spire2, Tnfaip3, Lcp1, Gtpbp6, Cisd3, Wdr86, P2ry13, Ranbp2, H2-L, H2-D1, Nqo2, Skap2, Psmb10,
Usp8, Tapbpl, C1qa, Tgif1, Ppip5k2, Gin1, Pomt2, Gstz1, Ier2, Nudt9, Shtn1, Luc7l2, Tlr11, Spty2d1, Gpd2, Eif3j2, Eif3j1, Fam227a, Cby1, Ppwd1, Cenpk, Plek, Nfkbia, Flt4, Irf5,
Tor3a, Blnk, Dynlt4, Ccnl1, Cdk5rap1, Klra17, Clec2f, Rgs12, Dpf3, Mrpl42, Gm32856, 9130008F23Rik, Nbr1, Brca1, Trim56, Sp100, Lrrk2, Foxp1, Cd8a, Rel, Ints5, Dnajc10, Sri, Katna1, Slfn2,
9430069I07Rik, Zfp367, Nkx3-2, Eps8, Dynlt1f, Dynlt1c, Tnfsf15, Vav3, Isg15, Acad9, Slamf8, S100a10, Ift22, Rtraf, Ociad1, Ifnb1, H2-T24, Ankrd37, Nfkb2, Irgm1, Jtb, Casp8, Ube2f, Saal1, Tasor2,
Spin1, Tagap1, L3hypdh, Jkamp, Gpr84, Rbks, Babam2, Spop, Senp5, Kcnab1, Lsm14a, Cnksr3, Fads2, Dpep2, Morf4l2, Cdca4, Grap2, Cytip, Frg1, Ncf4, Gtpbp2, Tmed5, Plin2, Ccdc18, Tet2,
Odc1, Galnt10, Tnni2, H3c10, H2bc13, H2ac13, Cdc50a, Pgpep1, Klrk1, Hc, Dennd2c, Nfatc2ip, Atmin, Disc1, Gpr55, Mx1, Chid1, Sp110, Ccl12, Ift27, Itga2b, Il12b, Pea15a, Max, Tex14,
Rbm47, Rad51c, Med21, Mad2l1, Fhit, Pilra, Klk1b1, Pcnx3, Map3k11, Synj2, Treml4, Tpm3, Eef2k, Jdp2, Adamts4, Zfp869, Lin54, Gjc1, Psmg4, Nlrp3, Rbsn, Rab3gap2, LOC666331, Manbal, Ifi203,
Zswim4, Marveld2, Pdcd1lg2, Ndufb1, Hk1, Cpsf2, Atp6v0a1, Cox18, Tbck, Aimp1, Sp140, Soat2, Wasl, Sbno2, Nudt13, Rab11fip1, Il1r2, Adam19, Fes, Dennd1c, Zfp493, Pcmt1, Ap5b1, Cyth1, Nbn,
Ccl2, Hddc2, Cyp4f18, Pik3r5, Stap1, Kdm3a, Rpl26, Mctp1, Pfdn2, Nit1, Aff1, Reep5, Slc39a13, Bard1, Ly6e, Cand1, Socs1, Irag2, Adamts13, Rac2, Hspa1l, Hspa1a, Fam98b, Il7r, Fcrl1,
1700030J22Rik, Vmp1, Ptrh2, Yme1l1, Mastl, Pcdh7, Kif21b, Rnf146, Ctsl, Ciz1, Pik3cg, Ms4a7, Clec4b1, Trim30c, Got2, Art3, Alyref2, Kbtbd7, Vcpip1, Tlr6, Dbi, 3110009E18Rik, Cipc, Gm17455, Ezr,
Aldh3b1, Elf1, Traf3ip2, Ffar2, Or2d2, Traf3ip3, Slc46a3, P2rx5, Icam1, Itm2c, Cd82, Cyp4v3, Cfp, Sspn, Ube2z, Suco, Rab5b, Parp11, Ppan, Cep350, Inhba, P4hb, Hnrnpa1, Cbx5, Spcs1,
Glt8d1, Ifna14, Slfn8, Ccnyl1, Rcn2, Tnip3, Pip4k2b, Il16, Trappc14, Cmtm7, Zfp944, Zfp758, Opn3, Zfp687, Niban1, Slamf9, Lair1, Hcls1, H2-Ob, Rnase6, Riok1, Cage1, Sh3bp1, Acox3, Rabgap1l,
Fam227b, Dtwd1, Lat2, 9930111J21Rik2, Cldn23, Phyh, Pex3, Adat2, H2-Q9, H2-Q7, Ghitm, Aaas, Utp3, Slc17a5, Cmtm6, 9930111J21Rik1, Klk1b16, Tasl2, Ncoa7, Zfp672, Sh3bp5l, Dbr1, Ccl5, Cep120, Ugt1a7c,
Tank, Ppm1l, Tyw1, Synj1, Sbds, Psmb8, H2-Q8, H2-Q6, Ddx6, Nlrp1a, Tcirg1, Cpq, Fndc7, Lilrb4b, Chchd6, Nfatc3, Cfh, Pla1a, Ly96, Dtx4, Dynlt2b, Tmem242, Terf1, Rnf152, Zup1,
Abcf3, Nup54, Hat1, Washc5, Nsmce2, Lrig2, Cd80, Neil1, Gfod2, Mtmr4, Erich1, Slc75a1, Ints13, Fgfr1op2, Erap1, Plekhg3, Parvg, Fli1, Etv5, P2ry12, Stard3nl, Or2d2b, Ppm1k, Ddx18, Plekhn1,
Il1b, Lilrb4a, Lims1, Tmem192, Slc9a2, Adck5, Ifrd1, Dap3, Zc3hav1, Fabp1, Slc4a11, Ddr1, Ctsc, Trp53bp2, Lsm1, Bag4, Topbp1, Mideas, Fcgr4, Mtor, E2f3, Nfatc2, Gm7609, Herc6, Stxbp3,
H4c14, Rbm43, Fpr2, Tox4, Rab2b, Mrpl30, Mitd1, Nek1, Pex2, Itgb7, Clcf1, Slc11a1, Pirb, Il6, Mfsd1, Trib1, Dcaf1, Itprid2, Kmt5b, Fxyd2, Tmem184c, Smpd3, Ifitm3, Sptlc2, Tmem63b,
Mrpl14, Gbp4, Usf1, AB010352, Shisa5, Dusp5, Mterf1a, Rbck1, Zfp180, Arhgap17, Cflar, Slc3a2, Shisal2b, Nrp1, Aftph, Sugct, Mplkip, Camkk2, Apobec3, Rps27rt, Rab13, Orai2, Asb13, Slfn3, Pnpla6,
Naga, Ppp1r15b, Pmvk, Dph5, Dhps, Rsbn1l, Mpeg1, Evl, Ing2, Smim30, Zfp658, Scarb1, Znhit1, Plod3, Ltv1, Usp39, Eml4, Vmn2r4, Mfn2, Zfp943, Zfp942, Relch, Pign, Mrpl55, Epc1,
Snx11, Pnp, Stk10, Phkb, Itfg1, Ssr2, Mmp25, Traf7, Cfap20, Tet3, Sowahb, Dgat1, B230307C23Rik, Amotl2, Arhgap9, Tmem43, Chchd4, Kdm5a, Gsr, Zcchc7, Cnot4, Zfp710, Tent4a, Arih2, Tob2,
Tle4, Psmc3, Gpr33, Sdha, Ccdc127, Actr5, Syk, Otud7b, Med7, Kin, Atp5f1c, Gng2, Sirpa, Rbx1, Arhgap11a, Rasgef1b, Ints14, Vps13b, Tmt1a, Eif5, Hspa1b, Pnkp, Hk3, Fis1, Cd74,
Sgk2, Sema4d, Arhgap22, Gse1, Cdc14a, Tasl, Ifit1bl2, Ifit1, Arf1, Agbl5, Atp6v1c1, Txndc15, Chrnb1, Tle1, H2-T22, Gm6034, Galnt6, Mre11a, Chmp4b, Ankrd49, Rela, Eml6, Asap1, Abhd16a, Washc1,
Mcur1, Kcnj1, Ndfip1, H2-T10, Exo1, Tmco4, Lrrcc1, Gm10033, Fem1a, Dusp18, B4galnt2, 4921536K21Rik, Tent5c, Kcnh3, Rab8b, Egln2, Atp6v0e, Slamf6, Tmem219, Zfp101, Uqcrb, Uba7, Ramacl, Bod1l, Dele1,
Ctbs, Tmem68, Tgs1, Klhl24, Supt4a, Slc10a7, Rbmxl1, Nop16, Higd2a, Cttnbp2nl, Crppa, Chst11, Atg4c, Adra1a, Hmga1b, Hmga1, Crem, Atr, 1700065D16Rik, Selenok, Isg20, Syne2, Gapvd1, Zfp1006, Actr2,
Tmem258, Stx8, Setd1b, Fen1, Fbxo8, Cfap52, Cep44, Runx1, Hfe, Ccr1, Akap11, Ap1g1, Tmem128, Pds5b, Chrdl2, Cyp8b1, Aasdh, Eloc, Gpatch3, Brip1, Anxa7, Tmem167b, Zfpl1, Ythdf3, Spata6,
Cdca5, Tespa1, Selenow, Psap, Prps1l3, Mipol1, Cdk12, Dusp2, Rab12, Srp54c, Srp54b, Fam117b, Ints7, Dtl, Med4, Gpr155, Otub1, Eid1, Foxp4, Rbpms, Tnfaip2, Msto1, Cks2, Zfp189, Trip12,
Slc39a7, Rxrb, Mrpl50, Itgb3bp, Fbxo36, Eogt, Efcab7, Mtmr2, Vps25, Ctbp1, Ppm1a, Ifi27l2a, H2-T23, Ubtd2, Erp29, Elmo1, Pwwp2b, Ddx11, Adsl, Mki67, Tmem184b, Mfsd12, Ece1, Zfp882
